Phenotype: Trachyonychia
Species: Homo sapiens
Database: Human Phenotype Ontology gene annotations
Description: Excessive longitudinal ridging that gives the surface of the nail plate a rough appearance. It results from multiple foci of defective keratinization of the proximal nail matrix.
Identifier: HP:0030804
Parent terms: is a Nail dysplasia

Genes with this phenotype in their diseases (2):
- FZD6 (frizzled class receptor 6): nonsyndromic congenital nail disorder 1 (OMIM:161050)
- NFKB2 (nuclear factor kappa B subunit 2): immunodeficiency, common variable, 10 (OMIM:615577, 2/4)
